# [3H]CGP39653

Organism: Homo sapiens
Source: Probes & Drugs

Targets (5):
- GRIN2C (glutamate ionotropic receptor NMDA type subunit 2C): antagonist
- GRIN1 (glutamate ionotropic receptor NMDA type subunit 1): antagonist
- GRIN2D (glutamate ionotropic receptor NMDA type subunit 2D): antagonist
- GRIN2B (glutamate ionotropic receptor NMDA type subunit 2B): antagonist
- GRIN2A (glutamate ionotropic receptor NMDA type subunit 2A): antagonist
